Organism: Homo sapiens
Source: GTRD 20.06 (part 3 of 7)
Method: at least one ChIP-seq meta-cluster of the factor in the promoter, -1000 to +100 bp from the transcription start site

Bound genes, continued:
CASTOR1, ENSG00000246627, AC008897.2, C20orf141, ENSG00000269403, CAMSAP3, TRGV7, HSPA2-AS1, ENSG00000217801, AC243967.3, BIRC5, AC007996.1, CNTD1, SNAPIN, WARS2-AS1, ABALON, MT1X, ENSG00000259641, CHAMP1, TIMM9, CABYR, RPS26P9, TSPOAP1, COMT, AL513320.1,
GALNT7-DT, LENG8, AK7, GPR15, QSOX1, PAPSS2, TRMT11, ENSG00000259687, DYNC1LI2, AC113398.2, ENSG00000238287, LOC317727, RSRC2, RPLP0P2, IZUMO1, RNU5F-1, ENSG00000269019, APBB3, NOP16, KRT80, ENSG00000173867, NRAL, MMADHC, ACOX2, LRATD2,
TTC23, MALRD1, LARGE1, AC040174.2, TUBA1C, HSD17B4, TNRC6B, RUFY2, IGLV5-45, ACAT1, ENSG00000279708, ENSG00000228065, LEMD2, MPPE1, ZNF529-AS1, AL513324.1, ENSG00000249741, RPH3AL-AS1, MRPS17, ENSG00000230521, SLC66A2, SNORA24, AL360012.1, RHOT1, ETAA1,
AC112484.1, TASOR, MEF2A, MKRN3, WDR27, SPOPL, AC119424.1, WDR87, DYNLT1, AC090957.1, MMRN1, ZNF621, DENND4C, NAT14, GLCE, ANKRD20A18P, ENSG00000247199, ENSG00000186301, WDFY2, PCNX1, ZC3H13, FAM53A, CPSF3, PRPF40A, PDE11A,
COPB1, KRT73-AS1, PTENP1-AS, LNCOC1, TET2, UGP2, MIR138-2, EIF4EBP3, NARS2, AXIN1, GABBR2, NTMT2, NAAA, CEP85L, ENSG00000248641, TMEM208, SNF8, INPP5E, DRC3, SLC35A5, MYO18A, AKNA, ENSG00000214264, ABHD12, GLT6D1,
ENSG00000223282, LOC105371574, IFI6, CHUK, ZNF433, FOXB1, TRBJ1-1, RUVBL1, NPHP4, SH3GLB1, AC010487.3, PCSK6-AS1, COX6B2, LINC01251, KLF2-DT, UXS1, LOC105372165, RAB32, UBR2, HACL2, CTU1, AC100861.2, MUC20, CNOT9, MANEA,
AL020997.2, ENOPH1, LINC00339, CROCCP2, SPINT1-AS1, MRPS31, GATA3, PDE9A, KLLN, RBM11, ENSG00000253582, DBR1, GHRL, LOC730668, IRAK1BP1, MGAT5, ENSG00000279320, OS9, MIR181B2, POLG-DT, LNC-RHL1, KCTD1, MIR4453HG, MICALL2, BRIP1,
SNORA14B, LYSET, GSX2, CSTF2T, CYP4B1, FAM53B, ENDOV, CAPS2, TRIM72, ZDHHC5, ZNF596, SRSF9, ENSG00000280053, LIME1, RTF2, AC087752.3, KCNN3, LTB4R2, REPS1, AC013762.1, TMEM39A, ENSG00000266153, ARRB1, PDE1B, EEF2K,
AC016876.3, VIM-AS1, SRRM5, PLLP, TAX1BP1-AS1, ENSG00000267751, ENSG00000248996, MTMR14, CEP89, RPL26, CASTOR3P, NKAP, ENSG00000277072, GMDS, ENSG00000235532, AC078802.1, CCDC197, SPSB4, RPL7P17, APC, SYNPO, ENSG00000259984, CBX7, UBE2D4, F13A1,
IGHJ2, TSC22D2, FNDC3A, DBI, ENSG00000280153, H1-5, CD34, ENSG00000254791, LOC729998, BCL2, ENSG00000250159, RPA2, NCKAP5L, HMX3, JUNB, ENSG00000262772, ENSG00000260537, RAP1GAP, TRBV7-4, MIR548AW, SYBU, LINC01569, COL14A1, INSL6, ENSG00000272619,
AL358115.1, UBE2Q1, CAB39, CUL2, SRI, DAPL1, AC012557.1, ANXA2R, RN7SKP192, RRAGC, ENSG00000223799, TSSK6, ARL3, POGLUT2, DNTT, MARCHF5, GRIN3B, RPL39, FAM185A, RIPK3, RAB38, GPRC5A, LOC101928446, BUB3, CDT1,
FEM1B, PNKD, TAF8, MAP3K12, EXOSC7, NFKBIE, CALHM2, NIN, AC092354.1, RNF41, NUP188, DEPDC1B, TMEM52, STUB1-DT, SDF2, CDC50A, P2RY10, KIF11, EDA, FASTKD1, EIF2B1, SPATC1L, TMEM120B, LOC101927822, ENSG00000273272,
FAM151B-DT, MTA1, OSTC, RANBP1, QTRT2, PRADC1, DUSP12, DYM-AS1, TTC21B, GTF2H2C, OXA1L-DT, AL691432.2, SCN2B, KRT10-AS1, SCAI, ZNF823, IGSF22, AC007881.2, RN7SL653P, ENSG00000255427, BFSP1, KANSL1L, POLR3F, PMP22, AC007610.2,
ADIPOR1, UHMK1, KCTD10, SERPINE2, DSTYK, SPC24, BTBD10P1, DAB2, THBS3-AS1, COA6, DDX24, ENSG00000283269, PRDM11, ENSG00000256591, TMSB15B, MRE11, LINC01163, RPL13A, PRPF19, BCL9, CHST11, CCNI2, SP110, AC138646.1, AL135786.2,
ENSG00000279340, SLC25A11, H1-4, KRT15, MEIS2, FAM234A, ZC3H7B, RPL7, AC069148.1, ENSG00000228293, C3orf62, ENSG00000206828, ALS2CL, NEK4, AP1S2, ENSG00000280890, CCNH, MTATP6P1, ZFX-AS1, SIL1, AP001625.2, RGMB-AS1, QTGAL, ENSG00000253133, CD1E,
UFSP2, LINC00484, TULP4, WWP2, C5orf34, SIRT1, IGKC, UBA52, CYREN, ENSG00000280530, CLDN3, CSTB, MIX23, LINC02458, SERP1, SCAF4, TMEM26-AS1, ENSG00000255666, AASDHPPT, MPC2, ADGRE5, ENSG00000230284, LRPPRC, FAM86JP, RN7SL117P,
VPS53, ENSG00000268858, PSTPIP2, SUPT5H, RN7SL575P, ENSG00000280717, LOC100422399, HAGH, LYRM1, GRHL1, SLC17A5, OSTF1, AL713866.1, ZMYM3, TSNARE1, PRAG1, ENSG00000260576, AC010729.2, FGR, RNA5SP298, GATM, C5AR2, AC025257.1, ENSG00000267001, ENSG00000258752,
ZFYVE28, TOX, HBP1, ENSG00000277583, MRPL3, ZSCAN30, ARF5, DNAJC5, GCFC2, ENSG00000256646, TULP3, PRRC2A, PSG11, GRIPAP1, TUFT1, NDUFS3, AL136115.2, TGFB1, YIPF6, IQGAP3, CA5BP1, ENSG00000213172, AC004223.2, CLDN10, CKS1B,
GSK3A, FNBP4, SYNJ2, CDC25A, FBXL3, ARHGAP18, KCNT1, TGFB1I1, DUSP18, SNORD42B, HAUS5, BCR, ENSG00000280215, SLA, ZNF677, MED27, ACSL5, KCTD18, IGHV6-1, MIR6753, ENSG00000224988, KIAA0586, EXOC6, AC023078.1, ENSG00000279673,
CLNK, PDPR2P, DIAPH1, PSMD4, TRPV5, RABGAP1L-DT, RBM14, C19orf48P, SALL2, ENSG00000272438, RGS11, MCUR1, ENSG00000272741, IARS1, ECT2, LPCAT1, OARD1, SPCS3, SFMBT1, GABRE, RASD1, GMPPA, CIMIP5, TJP2, MATCAP2,
PLA2G6, HMGN4, ENSG00000124593, ANKRD53, CRHR2, ANKRD27, ARMC10, HAUS2, ENSG00000273106, SPOCK2, MIR3659HG, NUP214, GPR176-DT, NR1D2, LOC124901856, LIN37, HAUS7, ENSG00000253217, MIR3199-2, TRIM8, AL138831.1, DLGAP1-AS3, ZNF639, AL158847.1, IQCE,
HHIP-AS1, RANBP3-DT, OGT, HEXIM2, LINC02947, KIAA0232, MRPS30-DT, EEF1AKMT2, MAP7, RN7SL181P, TSPAN14, ITPR3, AIRIM, PCNX3, KEAP1, ENSG00000278982, UTS2B, SMAD4, EGOT, MCU, CEP72, REXO2, TMED1, FUT4, AC007950.2,
RNF6, ZNF77, CCT2, HPSE, AGBL5-AS1, ZHX1, BCKDHB, ZYG11A, NLRP2, ENSG00000214826, TRMT44, TRAPPC5, GTF2IRD1, TCEA3, ELMO1, MBD3, NDST1, ENSG00000279925, AC010737.1, ISOC2, COCH, ENSG00000231758, DUSP16, TSSK3, COMMD5,
VWF, MRPS18C, FKBP1A, RNU6-724P, KCNQ3, CCDC32, RBMX, ENSG00000256632, POU3F2, TTC24, UROS, AC017083.1, SNRPC, HGSNAT, MIR4505, NHLRC4, RBM17, LBX1-AS1, BCL11B, NAV3, ENSG00000251455, ENSG00000254483, BACH2, EPB41L1, TRBV6-6,
RPL11, RIMOC1, ENSG00000283553, MIR449C, ENSG00000246263, AC015878.2, MTFR2, MIR3661, MIR1538, GLIPR1L1, HDGFL2, DKK2, OAZ2, RMND5B, CBL, UIMC1, PLCL2, FBXO42, ARHGAP10, ENSG00000230185, NRXN2, LAT, MKKS, SLFN12, KIF16B,
MIR4276, SQLE-DT, XKR6, FAM193B, STMP1, ESYT3, PDLIM5, ENSG00000223478, YWHAE, LRRTM3, ATP5F1C, NAPSA, ZNF487, LOC105375781, RTP5, ENSG00000276362, LINC01471, AC104187.1, WDR41, RN7SL704P, C1R, LINC01176, ENSG00000258999, MIR148A, THBS4,
DPYSL3, MYG1, LOC105374042, VAT1, CD86, GPR183, ENSG00000267452, FAM222A, LRRC74B, HEMK1, ENSG00000278237, PPP4R3A, ENSG00000227492, ENSG00000264057, ENSG00000280104, ZNF778-DT, AC022762.2, ZNF569, HTRA2, DIP2A, DNAJB2, SLC25A21, POMT1, SAP30-DT, LPCAT4,
NDRG2, USE1, GON7, SLC49A3, ABTB2, SNORA16A, DCTN3, SIX3, ENSG00000245768, R3HDM2-DT, ENSG00000249846, AC110769.1, LOC105370670, NCR3LG1, B9D2, DUSP28, METTL14-DT, CLIC3, MAPK6-DT, LANCL2, H2AX, MANSC1, FBXO30, PBRM1, MAX,
AL139286.2, NBPF3, DGAT2-DT, CEACAM21, PSMB10, CHRAC1, IFIT5, DECR2, ENSG00000237499, AC099541.1, FANCA, LOC102723324, EVL, ARSB, ENSG00000217862, ENSG00000224565, NUP42, LRRK2, FOXO4, WASHC4, ZNF319, CLTC, KIDINS220, RNU6-141P, RN7SL521P,
ENSG00000272694, SPG11, FNTB, ALDH3B2, INHBA, SEMA4B, GGH, ENSG00000279329, ADAD2, ZBTB2, LARP6, FCHO2, NCK2, GAS6, TUBA8, WDR31, AC007686.3, MAG, CRYBG1, ANKRD20A8P, EXOG, PIWIL2, LOC100131041, STX4, PRRT1,
ENSG00000226520, MPP7, ENSG00000279617, BCL10, FBXW5, ENSG00000200488, ARIH2, KPNA1, STAM-DT, ZNF33A, ENSG00000261215, MND1, GALM, CAPN15, TMEM30A-DT, DCTN1, ENSG00000215296, CHD1, INTS12, CUL3, C11orf96, LINC02404, MIR4536-1, LOC400622, RPL13AP27,
LMBR1L, TSGA13, AP1M1, ACAA2, MGC16275, DIPK1A, ARHGAP5, IGLV1-47, SEC61B, FBXO41, SELL, MVP, CCNG1, MIR3143, AC099681.2, GMFG, PGAP2, SLC35E2B, MIR1284, CFAP61, ACTN1-DT, SSR1, KCNQ2, SESN2, ABHD14A,
AL160291.1, MAN1B1-DT, AC008763.1, ENSG00000259341, ZNF542P, LINC01806, UBE2D2, TRRAP, OCSTAMP, TNFRSF10D, RNU6-643P, AL050403.2, AL138686.1, ANXA2R-AS1, MED18, HROB, TMEM177, VWA7, PWWP2A, TEX264, WDR49, AC074327.1, KRT1, AC004803.1, TNPO2,
NADSYN1, LPO, VPS54, MRPL53, TMEM220-AS1, TNFRSF17, TRGV8, IKBKG, LARS2, STAG2, CD6, LIG4, STK4-DT, MYRIP, SNRPF, CDC42EP4, ITGB2, RAD21, ABCC3, ENSG00000272562, ZNF337-AS1, ERICH6, AC005908.2, DLD, ENSG00000267314,
MIR7-3HG, SH2D2A, SPMIP3P1, VCPIP1, SRD5A1, ENSG00000235115, RBM26-AS1, IFNAR2, COX20, RUVBL2, THOC2, PDZD8, SLC39A1, TERF2, ENSG00000277142, FOXRED2, RNU6-194P, PCGF3-AS1, KLF6, SPART-AS1, DNAAF2, RAB11FIP4, AL117379.1, PILRA, AL162595.2,
RNU6-92P, COL12A1, ADPGK-AS1, ZNF385A, RPS19BP1, ASIC3, SHQ1, ADAM22, MATCAP1, LTN1, SDCBP, NSUN6, NICOL1, ENSG00000273472, PPM1M, RPP38-DT, MAN1C1, STK24, RUSF1-DT, ENSG00000277192, ALG10B, LRRC77P, SLC25A5, CIRSR, FAM78A,
CCDC38, OAZ1, ARX, TAOK3, KDM4A, TRAV41, FGD6, TSPAN32, NUTM1, AARS1, ZNF320, FBP1, ENSG00000262633, KANSL2, LINC03146, IFT70B, DCDC1, EDEM2, GSTP1, ENSG00000254635, SON, PIGM, IRAK3, B3GAT3, ENSG00000206144,
RBM23, SNHG21, ENSG00000283563, PARP9, ENSG00000270689, TTC5, CD82, ENSG00000259348, ZNF180, USP10, ZEB1, ENSG00000256810, MIR3142HG, LRRFIP1, ANKRD33BP1, SAR1B, AC100778.3, TUBAL3, IRF2-DT, ENSG00000275609, TRIM69, AC111194.1, AC012513.1, GNB3, PIP4K2A,
ROBO3, CYB561, FLT3, CIB2, MDK, ESYT1, ACTR8, AP003555.1, FYB1, MIR875, ENSG00000255234, BAIAP2-DT, CAMSAP2, CD52, TMED9, NUDT7, AP000753.1, TRGC2, ENSG00000272057, ENSG00000228543, PSMF1, PRR15L, CASS4, ABCA6, LOC100996437,
ENSG00000226200, FRMD6, FGF14-IT1, RABAC1, CD248, TRIM36, LRRN3, MRPS21, AC110058.1, HMGB3P22, FAM89B, MIR301B, CCDC74B, ENSG00000196096, PRODHLP, CMTM5, RNASET2, AC015813.4, ENSG00000255921, B3GALT6, PBDC1, SNX2, GOLGA5, TRBV5-3, SF3A3,
DNAAF1, ZNF711, CD74, YDJC, ETNK1-DT, SNORD24, TNFRSF11A, LRRC56, AC106028.5, IRF2BP1, LRRC37B, AC107993.1, FYCO1, LZTS1, MEX3C, SNORA21, SAG, NDFIP2-AS1, AL022328.3, YIPF1, ENSG00000263917, IGHV3-57, FLYWCH2, AC009097.4, AC027307.1,
MPHOSPH8, PLXND1, SMAD6, ENSG00000257953, BEND5, LOC124907890, BCAS3, TREM1, LINC01291, AL359752.1, AP000821.1, NSMCE2, TDP2, ENSG00000257052, RAB5C, RNASE13, ENSG00000277830, ELOVL3, TACO1, TRMT10C, CYBC1, C18orf32, TBC1D19, ENSG00000252410, CD101,
MAP3K13, FAR2, ITLN2, AL135818.2, FASLG, LOLI1, COP1, RPL7L1, AMFR, USP2, AL365273.1, AC233702.7, RN7SL597P, ACBD7, LOC105372424, LINC03235, ZEB2, FDPS, BYSL, MIR3166, LINC02851, ATP2C1, AGTPBP1, ANXA2, GPR162,
METAP2, AC067930.3, MNS1, GPRC5C, GOLT1A, TMEM170B, SENP1, LAMTOR3, LINC01128, TAGAP, ENSG00000240761, CHTF8, MDM4, TMEM230, RECQL4, ENSG00000257237, RNF170, ALDOC, MORC3, LINC00662, MYO7A, ENSG00000240050, RNU6-559P, ARL6IP4, KRI1,
PREPL, MRRF, RNVU1-19, ZNF530, SERHL, RNU6-1256P, KBTBD7, SNTB2, LINC01126, EIF4A1, PRPF39-DT, INO80D, LINC02029, TMEM164, AC004771.3, MIR34B, AQR, CCT3, PJA2, RPL31, PINK1, TMED7, SIGLEC15, EPC2, LATS2,
LINC02175, COLGALT2, DHTKD1, NAA80, NDUFC2, ENSG00000280178, SNORD15A, ENSG00000253549, AGGF1, TMEM65, DELE1, RAB40C, LSM7, ENSG00000260404, FBXL20, LINC01399, CLVS1, CFAP251, MED1, COX10-DT, RAB17, SLC45A1, ENSG00000273736, CYTH1, GRAMD2B,
ENSG00000204055, TFB2M, ENSG00000233578, CCDC122, TSPAN5, NUP35, GPR199P, NEK8, AP3D1, APOL6, ENSG00000234535, CFAP210, RN7SKP116, UGCG, LIPG, THAP4, C3orf86P, AC010319.3, LEF1, POT1, LOC101927609, ENSG00000248162, RUNX2, SLC4A7, AKAP1-DT,
PLGRKT, TRIM3, MCEE, STMND1, PPP1R1A, TRAV12-2, ZBED3, KNL1, RBL2, AL136982.7, EIF3D, MTND5P11, BCRP3, AC040914.1, HAUS1, RPL7AP74, RN7SL38P, AC074032.1, FZD1, XPO6, C5orf24, EP400, CKAP5, PATJ, FALEC,
TRIM27, ENSG00000270842, PNPLA6, CCDC141, TRDV1, ENSG00000234567, TBX21, FDFT1, TPRG1, CCDC144NL, CHURC1-FNTB, HOXC9, POLM, NR3C1, TMEM59, ZNRF3-AS1, SMARCD1, TREX1, CCDC142, CYSLTR1, CCDC85C, IGHV7-27, EEF1A1, HIF1A, ENSG00000268186,
Z97198.1, LRRC43, MCF2L2P1, GREB1L, SLC16A7, RNF130, RPL21P43, ENSG00000281676, LINC02658, SPHAR, ENSG00000267334, TNS3, HAL, NAGPA, AC093627.3, PCBP2, MED10, GLI1, CSAD, NOP2, IL34, ZBTB4, RGP1, ZNF655, ENSG00000266149,
ZNF470, DCN, CFAP206, C11orf97, AC025262.1, MEAF6, TFAP2E-AS1, ENSG00000275033, DRD3, MIR128-1, ERMP1, APOD, RIMKLA, BAMBI, ENSG00000258230, ENSG00000231027, MAPT-IT1, OR2H4P, ZNF671, BTBD9, ENSG00000259060, AC022144.1, SNRNP35, UBE2Z, ROCK1P1,
RBM5, ENSG00000176124, LOC101926907, PGAP4, ANXA11, THAP3, ACSS2, LOC124903852, LNP1, ABCA2, TRAV6, TRNP1, USP50, LINC01433, ZNF92, CACUL1, DMWD, ENSG00000224505, DLST, TRIM39, MIR4757, HECTD3, DCLK2, SIN3B, SOX6,
ENSG00000235944, AP3M1, RASSF3, SPACA5, ENSG00000260274, DESI2, AC087289.2, INO80E, FHOD3, TSEN54, ENSG00000283228, LY6K, AL592295.4, CNST, ALG12, JRKL, MTERF1, CHP1, ATAD1, MIR5194, AC013564.1, TYMS, RN7SL237P, MIR3198-1, ZC3H10,
SCRN2, FCRL6, ENSG00000274874, IRAK1, LAMB1, RASAL3, ZNF460, FAM241A, ZNF511, C4orf46, AL390195.1, NOPCHAP1, ATXN2L, NPC1, GALC, NAALADL2, AL445490.1, CCNDBP1, ENSG00000269800, ANXA3, AC009159.1, PPP1R12B, CAV2-DT, CHCHD7, AC026585.1,
H2AC20, ARMC5, DBP, PRSS48, GPR87, WFDC1, RNU6-849P, ENSG00000159712, ENSG00000275871, RMP64, ENSG00000225205, METTL8, ENSG00000231585, LRRC8C, AC099063.1, RPS27, AC008522.1, ZNF84-DT, BAALC, NUDT11, CD38, SLC33A1, RPL10P15, HOMER3, ENSG00000280414,
RDH5, CENPP, RPS5, FAM181A-AS1, AC090630.1, LINC01547, BAIAP3, AC024575.1, ZNF891, NIP7, IGLVIV-53, AIP, ZNF426, UTP14A, SNORD48, ENSG00000244627, GJB6, ITSN2, USP6NL, EXD2, RMDN2, DNASE1, ENSG00000233792, ENSG00000141979, C1orf105,
LAMTOR5, ENSG00000269148, CMPK1, GOLM2, SNORA17A, GRAMD4, NSD1, PCLO, WDPCP, DENND2B, RWDD2A, ITGA9-AS1, CHMP6, VPS13A, LOC127814295, DIRAS2, ENSG00000263934, SLC35D4, CLCN5, FBXO7, ARHGEF19-AS1, TMEM139, ENSG00000269954, ENSG00000228350, CD226,
NFIX, KCNMB4, ABI1, TRERF1, ENSG00000279539, AP000317.1, PPIF, RPL32P27, ERBIN, EPCIP-AS1, GFER, ENSG00000157306, AC011462.2, MRS2, C19orf44, OSBPL9P5, H2AC17, HMBOX1, LOC101927253, ENSG00000228799, EEPD1, SSC4D, KIF5B, AL160006.1, TSPYL1,
ENSG00000266202, CBFB, AC099508.1, NPTX1, ENSG00000261485, EEF1A2, MIR933, AC022182.1, ENSG00000214265, ENSG00000246095, THSD4, KCTD17, GUCY1A2, EEF1GP7, GNL3, SGK1, ZNF813, ENSG00000238058, LOC124903031, DHX30, ZSCAN10, RPUSD2, WNK1, TIMM13, DKKL1,
BMS1, CWC27, AKT2, ENSG00000151327, TBC1D22B, SLC30A6-DT, SRPK1, PTPN20, LDHA, LOC101927993, CINP, OSBPL8, TBCCD1, ANKRD6, ENSG00000279152, ZFAND3, ENSG00000227014, ZBTB1, GINM1, ENSG00000267653, HMGB2, RRP15, ODAD4, AP4B1, AC005229.4,
KRCC1, S100A5, RN7SL592P, LINC00682, RHOBTB2-AS1, CHML, RASSF10, ENSG00000213016, SNN, MIR8064, ZNF593, ENSG00000223965, RABGAP1L, ENSG00000259164, SYF2, TMEM105, ABCC5, OVCA2, LMTK3, AP001107.5, TRIR, ZNF587, MSL2, PDHX, FAM86B1,
FBXL9P, ENSG00000242242, C22orf31, AL139424.1, LAMTOR2, LINC02875, SNORC, IL2RA, PTRH2, TMEM266-AS1, TOMM34, PSMC3IP, CORO1B, DHX37, ENSG00000230313, INTS1, NEK6, MRNIP, USP22, EYA1, VAV3-AS1, IL12A-AS1, OGFOD2, MT1G, YAP1-DT,
FXYD1, PALM, ENSG00000271333, CTPS1, PLPBP, AC011498.3, SLC20A2, ZNF527, TMEM106A, DMAP1, MIR760, MDFI, ARHGAP44, ZNF143, AAK1, DLL4, ENSG00000231292, MAML3, ENSG00000279431, VSX1, ENSG00000268975, PANX2, LOC124904795, EBF4, LINC00861,
TRBV30, RNU5A-8P, CD276, ENSG00000203804, SRBD1, LOC124900406, RINT1, ENSG00000264834, PSMC4, POLR3K, ENSG00000203546, ABCB7, ALG1L1P, AATF, ARHGEF2, TYRO3, LOC389602, PGBD4, AC010761.6, GLRX3, SNRPA1, MT-TC, ENSG00000279122, IKBKE, PRPF18,
FMR1, ABCC1, SLC27A6, SPP1, AL807740.1, NCS1, ESM1, ANKRD36BP2, KBTBD11, STAP1, ZSCAN32, KHDRBS1, ENSG00000259316, AC004706.1, ZNF598, CCNG1P1, CDRT15P3, NUP43, MIR3913-1, MIR6833, AC092119.2, NINJ1, SPECC1-DT, AC133550.3, F2RL2,
PRR15, FICD, AL031432.3, SELENOW, MAP7D1, GLE1, KCNIP1, PSMB9, RAB29, MTCO2P12, IRF2BPL, ATF6B, SMG1P3, MAPK8, ENSG00000255136, BUB1, TRAJ50, GOSR1, ENSG00000260991, LOC100506235, ZFP1, LINC02734, ZBTB43, CXXC4-AS1, LINC01285,
PBK, FAM120B, TJP1, FHIP1A, TRPC6P5, MT-TP, LINC01679, THAP6, RPL35A, AL138966.2, COLCA1, ZC3HC1, HBS1L, PTGES2-DT, AVPI1, ENSG00000272801, ENSG00000183148, ENSG00000265907, FAM163B, YJU2B, EPS8L1, MTCL2, SNRPD3, SNORA80D, SUOX,
AC097641.2, FMN2, DGAT2L7P, TLE5, GTF3C2, ZNF326, ENSG00000255093, ENSG00000246203, G2E3, ENSG00000271418, RIPK1, SH3PXD2A, AP1G1, RNU5D-1, GGA2, KREMEN2, PARD3, SAT2, SPATA2L, AL354892.1, RNA5SP474, SPATA12, RPS7P1, FAM86KP, MXD1,
AC073409.1, ZBED5, IGHVII-60-1, CDO1, GRAMD1A, ENSG00000247699, ZNF134, TBILA, HCFC2, PES1, APH1A, NDUFA3, EPG5, SEH1L, ABHD3, ENSG00000267519, SYDE2, CDC6, RASGRP4, WDFY3-AS2, RFX5, MAGOH, AC072062.1, CCNB2, PRDX5,
LINC02642, RETREG1, TMEM14B-DT, FANCB, METTL6, ARHGEF4, SEPTIN1, SIRPB3P, THOC5, ZBED2, ANKRD20A1, F8, ENSG00000263798, AL031848.1, ENSG00000186448, NRROS, CTIF, CACNA1G, PIDD1, ST13, AC091564.2, UBXN10-AS1, AL596188.1, MARK3, ENSG00000231743,
FAM120A, MTCO3P12, ENSG00000230570, GTSE1, FAXDC2, FASTK, TFIP11-DT, MIR6127, RPS28, FNTA, ENSG00000255872, AC135050.5, SELENOI, SND1, SNAPC2, SREK1IP1, QNG1, USF1, ARFGEF2, ENSG00000235237, EPB41L2, SRPRA, TDRD9, RPL32, MIR4767,
OR2V2, HERC3, CPVL, PAX8, C1orf52, YAP1, AC078795.1, ENSG00000178882, RNU6-1227P, RDH10, MT-TD, ENSG00000273129, AC025287.2, N4BP3, SNAP29, RN7SKP276, ENSG00000229715, MBLAC2, ZNF280C, ANKRD36C, TBC1D4, LINC00680, ENSG00000256100, AC090186.1, ZSCAN12,
UBA6-DT, ENSG00000105793, MIDN, ZPBP2, RMDN3, TCP11, ENSG00000279599, SSR2, LOC101929269, CRTC2, NUF2, RUNDC1, CCDC92, ENSG00000262691, RBM27-POU4F3, AKAP10, PHPT1, SLC3A2, MIR4466, AL132857.1, ERP44, AL162713.1, YES1, IFI27, CATSPERD,
MIF4GD, DICER1-AS1, TBC1D20, GNG7, EXOC3L4, FRRS1, AC125613.1, RPL22L1, MAGEF1, CLMP, POLRMT, GAL3ST3, ANKRD36B, MIR6821, C14orf119, MT3, AC245014.3, ZAR1L, AC105265.4, ENSG00000234036, PITPNM2-AS1, ECH1, TMCO6, ZNF41, ENSG00000197536,
AC009630.2, LINC00858, CTDSPL2, CMTM1, GID8, TSKU, IMPACT, ENSG00000250508, ATL1, LOC124903615, RN7SL473P, TLE3, CCDC186, RPL7AP60, CAT, RPS6KC1, CNDP2, AL359710.1, RPS6KA4, MAP3K1, ENSG00000282682, LOC124902324, NANS, SEPSECS, GNB2,
RNU6-1000P, LDB1, MARF1, ENSG00000196605, ENSG00000278922, SPEF2, ZNF793, DPP10-AS1, TREML2, MAK, MT-TT, RGS5-AS1, HELZ2, CHIAP2, AC022098.2, ELAC2, ENSG00000241695, AC016526.4, CRY2, RFESD, ENSG00000272502, ZNF557, DENR, IL12RB2, AL590609.3,
KHDC1, BAG4, TNPO3, LDLRAP1, MIR762HG, LRIF1, TMBIM6, AL136309.4, SLC35G2, DROSHA, TTC1, SNAPC5, ATAT1, FKTN-AS1, NBR1, AGO1, ENSG00000272195, KCNK3, ENSG00000238021, EIF4ENIF1, AOC1, GNB1, NYAP2, ENSG00000232793, DUBR,
ENSG00000223787, IKZF5, AC246787.2, DDX60, ZNF816-ZNF321P, RUNX3, MIR200B, UNKL-AS1, CES2, UBQLN1, ENSG00000214900, RAD51AP2, ENSG00000257343, HMGB3P27, GNAO1, MCM7, IGLV6-57, BRD3OS, TSLIG3B, AC233976.1, ENSG00000230457, PRIMPOL, ENSG00000267750, BIRC6, SPARC,
POLDIP2, ZZEF1, M1AP, ENSG00000235924, ENSG00000262660, PTK7, PLEKHG4B, MEMO1, IFIH1, AL355097.1, ENSG00000225336, MCM3AP, MAP3K4, MRPS2, GBA2, NEDD8-MDP1, PRANCR, APH1B, BHLHE40-AS1, CDKAL1, CIT, PSTK, TMEM69, JMJD4, ENSG00000235297,
ZNF843, OR4K1, AC002091.1, TTLL10, GRHL3, GLOD5, CD5, POLR3E, GPN2, LINC01923, ENSG00000277602, KCNK17, SRCAP, ENSG00000245281, MED16, USP45, SEC63, KRT18P12, PARP15, C12orf43, ENSG00000269307, ENSG00000257303, IFI44L, INPP5A, PROSER3,
TIMM10B, AZIN2, RAD1, CACNA1E, ADAMTS19, ENSG00000258941, COQ10B, CTSF, ENSG00000261235, CD96, ENSG00000233108, KCNIP1-OT1, MAN2C1, ENSG00000216519, CCRL2, VDAC2, ENSG00000280347, BLM, C22orf46P, UBE2K, MIR4708, ENSG00000253186, CAPN1, SLC25A28, ADAM23,
EMC1, POLQ, MYADM, ERLIN1, FKBP9, LINC02683, AL158152.2, AP005482.2, SNRPB, ZNF852, DHH-AS1, ENSG00000268784, RAMACL, PCK2, KIF1C, SZRD1, TRIM17, ITPRIP, AC130371.1, GJC3, GAMT, RNU6-1149P, SNAPC3, DTX3, DNASE1L3,
IPO7, ENSG00000259826, ENSG00000272679, GOT2, GEMIN4, ENSG00000281613, LRRC3B, LEF1-AS1, ENSG00000251151, ENSG00000263809, ALG1L2, ENSG00000214425, LAT2, AC069234.4, ENSG00000272752, ENSG00000182814, ERI2, LRRC37A3, AC125603.3, LINC01607, LINC01143, ENSG00000267376, STN1, ERV3-1, SLC43A2,
BTBD1, ZNF721, MIR6813, MAPRE1, UNC119B, ENSG00000261575, ATG14, SCUBE1-AS1, DXO, GDAP1, PHYHD1, ENSG00000247381, ZDHHC16, OCLN, ENSG00000232725, UBR4, RCOR1, GAPLINC, PLPP6, LGI1, MAT1A, WNT5B, H6PD, FBN2, ZNF606-AS1,
ENSG00000283352, AGPAT3, ATP11B, ADAM15, ENSG00000279306, ENSG00000283201, FAM21EP, TENT4B, ENSG00000256248, H2BC12, AGPAT2, ZNF710, ENSG00000258691, ENSG00000279845, EVI5L, TPPP, MOB3A, EBP, HSD17B8, ENSG00000248626, TRAJ31, ARHGEF16, TPM3P9, ARHGEF25, PPP1R9A,
MDC1, AL133551.1, SPHK2, CYB5A, LOC105372738, ENSG00000261431, MIR942, TOP2A, LOC105375903, ADTRP, GLIPR1, SNX25, NAA20, RPP14, AC006116.5, EIF5A, TP53RK, ZNF678, CCN1, TOPORS, N4BP2L1, AC022367.1, PTCH1, COX6CP15, MSANTD3,
AC092295.1, CSF1, LCN15, AC009133.3, CFAP65, TCTN2, CRABP1, VPS26B, ZNF611, HISLA, SLC6A20, THRAP3, KRT8P12, OXLD1, ENSG00000245910, NUFIP1, EXD1, TIGD1, ENSG00000259522, CD151, RASL12, ATAD2, ZNF695, RMC1, AL136298.1,
CNBD2, GTF2IP4, JAZF1, PDZD7, CCDC30, NBPF11, SIN3A, FBXO33, SNUPN, ACVR1C, LRRK1, NAV1, CAMSAP1, LOC105370921, ANKRD52, ENSG00000249786, MFNG, ZFP57, ENSG00000278144, BBOX1, RPS29, LMNB1, PJVK, Z98752.4, MPO,
CBR4, AC121338.2, ENSG00000253698, NPM1P40, PLCD3, RBM45, ENSG00000253535, AL133396.2, ZNF514, HEG1, PPFIA1, REEP3, AC126768.1, ENSG00000262810, ENSG00000280155, NYAP1, TDRKH, DDAH2, CDC5L, MBNL1, RHOG, ANKRD22, BAZ1A, ZNF552, RDUR,
NHERF1, WFDC5, ENSG00000259461, ZNF724, RNF126, MIR196A1, KCNF1, ENSG00000140650, AL157400.5, GZMK, CYSLTR2, ENSG00000249240, AFG2B, ENSG00000272677, MED22, AGTRAP, ENSG00000229989, ENSG00000257355, ORMDL2, ARFGAP2, GNG10, APOBEC3B, IL3RA, CCDC8, RN7SKP9,
TMEM219, RDH10-AS1, PLEKHH1, SERAC1, TSC2, NOMO1, FCGR1CP, NKX3-1, ENSG00000230593, ENSG00000177418, ERCC6L2, PGAP3, LOC101928937, SV2A, DDX46, MTMR9LP, AGBL3, RASSF5, LINC01115, ERGIC2, LOC124905170, PSMD13, MTMR1, EIF3E, GRB2,
FHIP1A-DT, SMG8, PRKAR2B, ACTR1A, SDF4, OTUB2, SNRNP25, AC011466.1, MSMO1, RWDD4, BDH1, AC073263.2, CNNM3, DNAJC3-DT, VPS36, TMCO1, SLC45A4, ENSG00000251298, AIMP1, ENSG00000232909, FGFRL1, UBE3A, ILRUN, WWC2, RNASE6,
SP140L, NEMP2, LINC02714, ENSG00000283156, MT-TF, AP000347.2, ENSG00000263958, EFR3B, ENSG00000223725, GLB1, FSCN3, SPEF1, ENSG00000277119, PTGDS, SLC26A9, UBE2H, ENSG00000279257, ERCC6, PLAAT3, SPATA31G1, PRR27, OBP2B, MESD, NUMBL, RPL21P2,
NDUFB1, ZNF519, ENSG00000235181, LRTM1, PJA1, ZNF691-DT, ADCY4, TMEM114, ADAM11, MIRLET7I, ENSG00000267583, ENSG00000255145, SLC26A4, ENSG00000233825, LINC02043, RPL6P7, FGD2, MARCKS, TFAP4, SAMD4A, SMIM10L2A, MTX1, PRR5, LRRC58, GNAT1,
PRPF3, BRD10, IL1R2, ANTXR1, NT5C3B, BRD3, ZNF646, DLL3, VLDLR, PDLIM7, ZNF165, ANKRD20A11P, LENG1, ENSG00000283299, MIR4289, SPIN4, ENSG00000269181, REXO5, PELATON, AC010325.2, ZNF781, MARCHF1, AC009464.1, DTWD2, ENSG00000234076,
GAS6-DT, BET1L, ENSG00000249650, BRDT, VPS37D, ZRSR2, PALLD, ENSG00000233797, PLEKHG1, SMCO2, MFF, PLPP3, CHRD, NOP10, ENSG00000243495, AC002310.2, AC008429.3, FAM149DP, SREBF1, RBMX2, BPNT1, AL592431.1, SNORD5, LGMN, BOLA3-DT,
AC016687.2, ANKRD10, ENSG00000225650, PHF6, ENSG00000186704, CDCA5, WFDC2, ENSG00000251535, IGFBP5, LINC01425, FOSL2, MCOLN2, ENSG00000258704, OLIG3, GLT8D2, PTGDR2, LOC102724159, OGFOD3, LRRC63, MRPL4, POLD1, SETD1B, ATP1B1, H2AC8, YIPF2,
ZBTB44, LOC101929609, PDAP1, IGHV1-45, LRP2, MDS2, HSPA12A, HSP90AB1, ENSG00000226386, FGD3, INTS6L, RPS13, RCN1, TRD-AS1, MIR126, LSM5, VCL, KIF5A, CISTR, AC006511.4, HSPA2, KDM4B, GRIK4, SMARCAD1-DT, SULF2,
MT-ND4L, DNMT1, SAMD15, CNTNAP1, C19orf73, MBD1, PLAC8, LYPLA1, FGF7, AC025437.3, ENSG00000225642, KCNG3, RPL6, TOR1B, GSTZ1, ENSG00000270591, PCCA, SNHG16, ENSG00000273341, LINC02945, ENSG00000280166, CCDC9B, SH3RF3, TXN2, FZD4-DT,
BTG1, ENSG00000255730, CFAP97, ENSG00000272556, AURKB, AC090692.1, CASK, MRPL54, ENSG00000233684, DBF4, FOCAD-AS1, GCAWKR, FBXO45, ENSG00000271086, SPG21, EIF1AD, ENSG00000264589, ZBTB45, SUGT1P1, HARS1, TATDN3, CPSF2, RGS20, PROS1, BTBD3-AS1,
YWHAB, SPOCK3, ENSG00000252139, ENSG00000279140, TRIM6, TOR2A, UPB1, FEM1C, SLC22A11, LARP4, R3HDM4, MAU2, ATF7IP2, ENSG00000214347, TRA2B, ZNF684, HOXB3, KIR3DX1, EIF3I, RBM47, ENSG00000233937, RETN, PDGFRB, GAL3ST4, LIF,
MIR4492, KRABD2, MAD2L2, AL122008.1, ENSG00000255790, S100A2, NPPB, CXorf65, TAX1BP1, CREG1, TNNI3K, PIGU, SCAPER, ENSG00000272298, IGHV5-78, CSNK1G3, AL157813.1, MFF-DT, ENSG00000225046, MIR27A, CARHSP1-DT, SMCR8, PPP3CA-DT, BLTP3B, DBH-AS1,
ADIG, PRKCZ, P2RY14, GLUD1, ZCWPW2, CFAP184, SQOR, RAMP2, RNU6-813P, S100PBP, ARSK, MYCBP2-AS1, SNORA74C-1, TPH2, RWDD2B, DDX54, GALNT5, PRAF2, AL158211.4, GPR157, ASAH2B, RIOK3, TTC19, ENSG00000267561, AIF1,
HEY1, HCRTR1, AC124283.1, ENSG00000260669, SLX4, LRRIQ3, TLR4, DLX2, CRYM, MID1, INTS14, ENSG00000232022, CRLF1, AFF4, AC084036.1, ESCO2, SCARB2, SENP6, SH3BGRL, MIR8073, CAGE1, ENSG00000277444, CDC14A, AZGP1P2, AC011511.3,
LOC124903567, IGLC4, HEY2, RNF103-CHMP3, AGL, ADARB2, TRBV5-7, SNORA71D, ARRDC3, ENSG00000279276, AL034548.1, AIMP2, LINC01993, CSTPP1, ENSG00000257839, ENSG00000179342, ARIH2OS, LOC105371899, RNU6-822P, FYN, ZFP64, ARRDC3-AS1, PPP1CA, LRRC8D, ENSG00000271714,
CNTRL, SUPT4H1, ZNF664, CDC42BPG, MIR3663, ENSG00000260081, IL7R, CTXN2, MIR3181, HPS6, ENSG00000279197, ENSG00000233038, BBS2, SLC25A33, ENSG00000278708, SMIM36, TSEN34, PREX1, ZNF561, FLT4, ATP6AP2, MAPK8IP1, TET3, DHCR24, PPT1,
EMC4, PRKCD, IPO9, AC125603.1, XRRA1, MIIP, TOP2B, KIAA0753, CD37, RNASEL, CRIM1, XPC, TMEM176A, ANKFY1, CD1B, TADA1, NRAV, CXCR2, SMIM14-DT, USP7, OXCT1, PRKAR1A, S100A15A, CDC26, LOC107984643,
CCDC174, AC013565.3, ENSG00000273618, DPYS, SCFD2, ANKIB1, TNFAIP1, SKAP1, NKD2, MARCHF6, METTL18, SIRT2, ENSG00000268758, NKAPD1, KLHDC3, GTF3C6, SCAT1, RNU4-63P, H2BC18, MSH5-SAPCD1, GMPS, RARA, CCDC107, POMP, CACNA1A,
PCNA, ZNF609, PTOV1-AS1, NRXN1, ENSG00000267140, SLC25A32, FKBP7, TCEA2, ENSG00000262962, CPNE6, TM9SF1, KIF13A, RRN3, STK3, RUFY3, ENSG00000258655, TOR4A, TAMM41, ZNF672, MELTF, GTPBP3, ENSG00000275646, KCTD7, SPAG5, PGBD5,
DMTF1-AS1, ENSG00000244292, RPL36, RXRB, CYP3A51P, PIK3IP1, DMAC2, LOC124901355, EYS, POLR3H, ENSG00000237054, NRN1, ENSG00000280671, MAPK13, GGA1, ENSG00000226068, BMPR2, ZNF253, PRR13, DYNC1I1, LINC02739, HSPE1-MOB4, WDR37, TOMM20, ENSG00000186152,
PPHLN1, ACSM3, RXRA, TAF5L, SCYL2P1, LYG2, AC006026.3, FAM168B, MAPK11, ENSG00000234999, LMO1, ABCD3, PLCH2, SSH1, EOLA2, SEC23A, TAOK1, CACYBP, JAG1, TMEM123, SUFU, WDR46, MED20, RNU6-1160P, CLEC4G,
TMEM216, ATP6V0CP3, ZNF599, FAM111A, ENSG00000260352, SLC2A11, COL16A1, ENSG00000224321, ZFP36L2, ENSG00000273537, FAM218A, PAQR5, SF3A1, MGA, EPCAM, SH3YL1, ENSG00000206145, GLIS2-AS1, MTPAP, AC018904.2, LMO2, AL035420.3, TRIM44, LOC101929297, HS3ST5,
NKRF, ICMT, NDUFA2, CLCN3P1, RASSF1-AS1, MUS81, OR9G1, TRMT61B, PSMB6, DHRS1, AVP, RPL12, NRG4, FRG1, MTHFD2, BRIX1, MIR146B, SNX9-AS1, IGFBP6, SBNO2, PTPN6, ZNF706, PSMA5, PARK7, UHRF2,
CAVIN3, LOC124902923, TMEM161A, AC107081.2, ZSWIM3, SWI5, NPBWR2, LOC105370489, ENSG00000251445, COX8A, SPATA20, TIMMDC1, WAS, ANAPC7, ENSG00000281311, PIK3R5, LINC01585, VWA2, PRPF38AP2, ZNF451, SYT17, FREM3, PITPNM1, MAN2B2, GYPC,
PURG, RPL13P5, HYAL2, ACIN1, AC118553.1, FRMD3, ID2, FARS2, PHTF2, KDM6B, CHI3L2, SBDS, CPNE1, DOK1, LSM12, AKAP2, NDUFS1, ITGA6, ENSG00000234261, SLC41A3, ANKRD13C-DT, PBX2, LINC02273, SOX8, AL354919.2

Factor: MYB (MYB proto-oncogene, transcription factor)
